ERG28
Homo sapiens, miEAA, miRTarBase mature

microRNAs (13):
- hsa-miR-183-5p
- hsa-miR-3665
- hsa-miR-4271
- hsa-miR-4533
- hsa-miR-4725-3p
- hsa-miR-4747-5p
- hsa-miR-5196-5p
- hsa-miR-6511b-5p
- hsa-miR-657
- hsa-miR-6780b-5p
- hsa-miR-6783-5p
- hsa-miR-6811-5p
- hsa-miR-6824-5p
